production of molecular mediator involved in inflammatory response
Bos taurus, Gene Ontology annotations

The synthesis or release of any molecular mediator of the inflammatory response following an inflammatory stimulus, resulting in an increase in its intracellular or extracellular levels.

Identifier: GO:0002532
Parent terms: is a multicellular organismal process; part of inflammatory response
Child terms with annotated genes: serotonin production involved in inflammatory response (2)
Aspect: biological process
Evidence codes: IEA electronic annotation; IMP mutant phenotype; ISS sequence or structural similarity

Genes annotated directly (5):
- ADAM17 (ADAM metallopeptidase domain 17): involved in, IEA
- CD83 (CD83 molecule): involved in, IEA
- CHIA (chitinase acidic): involved in, IEA; ISS
- IL4R (interleukin 4 receptor): involved in, IEA
- TNF (tumor necrosis factor): involved in, IMP PMID:24260367

Further genes annotated to more specific terms (2):
- FCER1G (Fc epsilon receptor Ig)
- SYK (spleen associated tyrosine kinase)
